FOXO6 (forkhead box O6)
Homo sapiens, DoRothEA, low-confidence levels D and E

Confidence scale: A (highest, curated) to E (lowest, predicted from motifs or co-expression)

Confidence E, positive mode of regulation (839):
ABAT, ABCA2, ABCC9, ABCG4, ABHD14A, ABHD3, ABHD4, ABHD8, ABR, ACAP3, ACBD4, ACD, ACE2, ACOT7, ACOX3, ACSM2A, ACSM5, ADAM11, ADAMTSL5, ADAP1, ADGRA3, ADGRB1, ADGRL1, ADI1, ADISSP,
AGFG1, AGRN, AHDC1, AJM1, AJUBA, AKR1C1, ALDH3A1, ALDH4A1, ALG1, ALOX12, ALOX15, AMT, ANKRD13B, ANKRD23, ANKRD28, ANKS1B, ANO2, AP1S2, AP3D1, AP5Z1, APBB1, APLP1, APOO, ARHGAP21, ARHGAP33,
ARHGAP44, ARHGAP6, ARHGEF10L, ARHGEF25, ARID5B, ARL2, ARL8B, ARMCX4, ARSF, ART1, ART5, ARVCF, ASB2, ASGR1, ASGR2, ASIC1, ATAD3A, ATF7IP2, ATP1B2, ATP6V0E2, AZIN2, B3GNT9, B4GALNT3, B4GALNT4, B9D1,
BAD, BBC3, BCAM, BCAR1, BCL7C, BCLAF3, BCO2, BEGAIN, BEND5, BEND7, BMAL1, BMP7, BNC2, BRD4, BRSK1, BTBD10, BTBD2, BTBD3, C11orf68, C12orf57, C19orf53, C1orf35, C1QTNF4, C1QTNF7, C2orf81,
C3orf18, CA11, CA9, CABIN1, CACNA1C, CACNA1H, CACNA2D2, CACNB2, CADM4, CAGE1, CAND2, CAPZA1, CARD6, CARNS1, CASKIN1, CASTOR1, CBY1, CCDC102A, CCDC106, CCDC144A, CCDC24, CCDC74A, CCDC74B, CCDC8, CCR10,
CD320, CD81, CDC50B, CDH18, CDK20, CDYL, CEP131, CEP76, CFD, CHADL, CHCHD6, CHPF, CIC, CITED4, CKB, CLCNKB, CLEC11A, CLEC2A, CLSTN1, CLTRN, CMTM5, CNN1, CNNM1, COL16A1, COL4A5,
COL9A1, COL9A2, COL9A3, COLGALT2, COMP, COPRS, COPZ2, CPEB1, CPNE6, CPNE9, CRB3, CRIP1, CRIP2, CRISPLD1, CRMP1, CRY2, CTF1, CTSF, CTXN1, CUTA, CXXC5, CYP2R1, CYP4F11, CYP4F3, CYS1,
DACT3, DAZAP1, DBP, DCP1B, DDAH2, DDX52, DEAF1, DECR2, DEFB1, DEFB104A, DENND2B, DENND5A, DENND6B, DGKB, DHRS3, DHRS7C, DLG4, DLGAP1, DMTN, DNAH2, DNAH5, DNAJC16, DNALI1, DNMT1, DPM3,
DRC12, DSCAML1, DTX3, DUSP15, DVL2, E2F6, EBF4, ECI2, ECRG4, EDN1, EEF1E1, EEIG1, EFEMP2, EFHD2, EFNB3, EFS, EIF2AK1, EIF3B, EIF3J, EIF4G3, ELAC2, EMD, ENO2, ENTPD2, EPB41L3,
EPHX3, EPN2, EPS15L1, EPS8, ERBB2, ERC1, ERCC4, ERRFI1, EVC, F13A1, FAAH, FAHD2B, FAM107B, FAM117A, FAM131C, FAM171A2, FAM20C, FAM221A, FAM50B, FBXL16, FBXL18, FBXO16, FBXO2, FBXO24, FBXO25,
FBXO44, FCHO1, FDFT1, FGD5, FGFR4, FKBP8, FN3K, FOCAD, FRMD4A, FRMPD4, FXYD6, FZD2, FZD7, FZD8, FZR1, GAL3ST1, GALNT15, GALNT16, GALNT8, GALT, GAMT, GARNL3, GART, GAS2, GAS6,
GAS7, GBE1, GCLM, GDF15, GDI2, GET4, GHRL, GJC2, GLI1, GLI2, GLIS3, GLP2R, GLYR1, GNA12, GNAL, GNAZ, GNB3, GNB5, GPCPD1, GPR108, GPRASP1, GPSM1, GRIK5, GSTM2, GSTM3,
GSTM5, GYG2, GZMB, H1-10, HAAO, HACL1, HAO1, HBA1, HBA2, HBE1, HBG2, HCFC1R1, HDAC11, HDAC9, HES4, HOXA4, HPCAL1, HRH1, HS3ST3A1, HSD11B1L, HSH2D, HYI, ICA1, IFFO1, IFNE,
IFT43, IFT88, IGSF6, IGSF8, IL11RA, IL33, IL34, IL5RA, INAFM1, ING4, INPP5J, INSL4, INSR, IQSEC1, IQSEC2, IRAG1, IRF2BP1, ISYNA1, ITFG2, ITPR1, JAKMIP3, JUNB, JUND, KANK1, KAZALD1,
KCNH2, KCNIP4, KCNQ1, KCNQ4, KCTD13, KDM4C, KDM5A, KIAA1614, KIAA1755, KIZ, KLF1, KLF6, KLHDC8B, KLHDC9, KLHL2, KLHL22, KLRG1, KMT5C, KRTAP5-5, KY, L3MBTL4, LAMB2, LAPTM4A, LDB2, LDHA,
LDOC1, LHPP, LIPI, LMNTD2, LMTK3, LRP3, LRRC47, LRRC4B, LRRC75B, LRRTM1, LSM4, LTBP3, LTBP4, LYPLA2, MACROD1, MACROD2, MAGED2, MAMSTR, MAP1LC3A, MAP6, MAP7D2, MAPK15, MAPK8IP1, MAPRE3, MATCAP1,
MC2R, MCM8, MDK, MDS2, MED15, METRN, METTL21A, MFAP4, MGP, MIB2, MICAL2, MID1, MIEF2, MIIP, MINDY4, MINK1, MIPEP, MMP23B, MOB2, MOK, MORN1, MPDZ, MPP2, MPPE1, MPRIP,
MROH7, MRPL36, MRPL55, MRPS25, MRPS26, MSRB2, MTMR11, MTRNR2L4, MTUS1, MUS81, MYC, MYH2, MYO15A, MYOZ3, MZT2A, NACAD, NAPB, NAT14, NAV2, NCOR1, NDN, NDRG2, NDUFA9, NEBL, NENF,
NET1, NFIX, NHLRC4, NICN1, NINJ2, NINL, NIP7, NIPAL3, NIPSNAP1, NLGN3, NLGN4X, NME3, NME4, NOC2L, NOP14, NPAS1, NPHP4, NPIPA1, NPIPA3, NPIPA5, NPIPA7, NPIPB3, NPIPB5, NPM2, NPR2,
NR1D2, NR2C2, NRAS, NRBF2, NRIP1, NRL, NRXN2, NSFL1C, NT5M, NTF3, NTHL1, NUCB2, NUDT18, NUMBL, NUP42, NUP98, NXNL2, NXPH1, NYAP1, OBSCN, OBSL1, OR10A4, OR10G3, OR11G2, OR4Q3,
OR51F1, OR51M1, OR51V1, OR52I1, OR52J3, OR52L1, OR5P3, OTULIN, OVOL2, OXER1, P3H3, P4HTM, PACRG, PACSIN3, PAGR1, PAK4, PARD6G, PBXIP1, PCBP4, PCGF2, PCNA, PCSK1N, PDCD1LG2, PDE6B, PDLIM3,
PDLIM4, PDLIM7, PDXDC1, PDZD4, PELI3, PHF1, PHF19, PHGDH, PHKA2, PHLDB3, PIGA, PIGQ, PIGW, PITPNA, PIWIL2, PKD1, PKNOX2, PKP2, PLA2G2A, PLAA, PLAC9, PLCB1, PLCD4, PLCL2, PLD2,
PLD3, PLEKHG3, PLEKHG5, PLEKHH3, PLGRKT, PLPPR2, PLXNB2, POLN, PPDPF, PPEF1, PPFIA4, PPFIBP2, PPP1R16A, PPP1R3F, PRKAR1B, PRKCQ, PRL, PRND, PRNP, PRPF40B, PRPH, PRR23D1, PRR36, PRR7, PRRT1,
PRRT2, PRRT3, PRSS50, PSD, PSD3, PSPC1, PTCH2, PTMS, PTOV1, PTPRS, RAB36, RAB3A, RAB7B, RAD51AP2, RAF1, RAI1, RALGAPA2, RARRES2, RBAK, RBM11, RBM38, RBP1, RCC2, RCOR2, REEP2,
RERGL, RFLNA, RFTN1, RFX1, RFX3, RIBC1, RIN2, RING1, RIOK1, RLN1, RLN2, RNASEH2C, RND2, RNF182, RNF187, RNF212B, RNF31, ROGDI, RPGRIP1, RPL11, RPS4Y1, RPS6, RPS6KA3, RTBDN, RTKN,
RTL8A, RUSC1, RUSF1, SALL2, SAMD11, SBK1, SCARF2, SCN2A, SCNN1D, SCX, SDCBP2, SDHA, SEC23B, SEC61A2, SELENOW, SEMA3B, SEMA6C, SEPTIN5, SERPINB6, SERPINB8, SERPIND1, SGCA, SGCG, SGSM1, SH2B1,
SH2D4A, SH3GLB2, SH3KBP1, SH3YL1, SHANK1, SHB, SHF, SIRT2, SIX5, SLAIN1, SLC16A11, SLC22A17, SLC25A29, SLC25A42, SLC2A4RG, SLC35D4, SLC39A4, SLC47A1, SLC4A3, SLC67A1, SLCO1A2, SMARCA2, SMARCD3, SMG1, SMIM1,
SMIM10L2B, SMO, SMPD3, SNHG28, SNRPN, SNX21, SOD3, SOX12, SOX15, SOX5, SP8, SPACA6, SPAG6, SPATA6L, SPECC1, SPEF1, SPEG, SPPL2A, SPSB3, SPTBN4, SSC5D, SSH3, SSTR5, ST6GALNAC5, STAM,
STK35, STMN3, SUN1, SVIP, SWAP70, SYCP2L, SYNGR1, SYT17, TAF1B, TANGO2, TAS2R14, TAS2R20, TBC1D14, TBC1D5, TCEA2, TCEA3, TCEAL2, TCEAL5, TCEAL7, TCF3, TCF7L1, TEKT1, TEKT3, TEX56P, TFAP4,
TFEB, TGIF1, THAP7, THBS3, THRB, TIGD7, TLE2, TLE5, TMCC2, TMCO4, TMED4, TMEM108, TMEM121, TMEM130, TMEM158, TMEM160, TMEM178A, TMEM179, TMEM200B, TMEM205, TMEM231, TMEM240, TMEM25, TMEM33, TMEM8B,
TMEM9, TMEM9B, TMPRSS15, TNFRSF1A, TNFSF12, TNFSF14, TNK1, TNNT3, TNP2, TNPO2, TNRC18, TNRC6A, TOM1L2, TP73, TPD52L3, TPM2, TRDMT1, TRIB2, TRIB3, TRIM16, TRIM16L, TRIM34, TRIM46, TRIO, TRIP12,
TRIP6, TSLIG3C, TSPAN4, TSPOAP1, TTC39B, TTYH2, TUB, TUBB4A, TUBB8, TUBG2, TUBGCP5, UBE2D1, UBR4, UBXN10, UHRF2, USP11, USP47, VAMP2, VEGFB, VIPR2, VPS35L, VPS37D, VTI1A, WDR35, WDR37,
WDR86, WDR90, WFS1, WNK2, WNT10A, WNT4, WNT5B, WNT6, WSCD1, XRN2, XYLT2, YBX3, YRDC, YTHDF2, ZBED5, ZBTB14, ZC3H12B, ZDHHC1, ZDHHC13, ZDHHC8, ZFX, ZMYM2, ZNF141, ZNF213, ZNF343,
ZNF358, ZNF428, ZNF444, ZNF467, ZNF575, ZNF676, ZNF703, ZNF726, ZNF85, ZNF853, ZNF865, ZNG1A, ZSCAN18, ZSWIM4
